# EARP complex

Organism: Sus scrofa
Source: Gene Ontology annotations
Aspect: cellular component
Evidence codes: IBA biological aspect of ancestor; IEA electronic annotation

A quatrefoil tethering complex required for endocytic recycling.

Genes annotated directly (5):
- EIPR1 (EARP complex and GARP complex interacting protein 1): colocalizes with, IEA
- VPS50 (VPS50 subunit of EARP/GARPII complex): part of, IEA; IBA
- VPS51 (VPS51 subunit of GARP complex): part of, IBA; IEA
- VPS52 (VPS52 subunit of GARP complex): part of, IEA
- VPS53 (VPS53 subunit of GARP complex): part of, IEA

Identifier: GO:1990745
Parent terms: is a protein-containing complex; part of recycling endosome
